FOXD3 (Homo sapiens): relations recorded in curated interaction databases

FOXD3 interacts with CARMIL2 (BioGRID) [PMID 33961781]; CLUH (BioGRID) [PMID 33961781]; COL1A1 (BioGRID) [PMID 33961781]; CUX1 (IntAct/BioGRID) [PMID 25609649]; DRAP1 (IntAct/BioGRID) [PMID 25609649]; DUS1L (BioGRID) [PMID 33961781]; DUX4L8 (BioGRID) [PMID 33961781]; E2F4 (BIND) [PMID 11799066]; FLAD1 (BioGRID) [PMID 33961781]; FOXD1 (BioGRID) [PMID 25609649]; HOXB9 (BioGRID) [PMID 25609649]; HOXC13 (IntAct) [PMID 25609649]; HOXD13 (BioGRID) [PMID 25609649]; LIG3 (IntAct/BioGRID) [PMID 25609649]; MYL12B (IntAct/BioGRID) [PMID 25609649]; MYL9 (IntAct/BioGRID) [PMID 25609649]; NEK4 (IntAct/BioGRID) [PMID 25798074]; POU5F1 (IntAct/BioGRID/HPRD) [PMID 11891324]; PPP2R2B (IntAct/BioGRID) [PMID 28330616, 33961781]; PPP2R2D (IntAct/BioGRID) [PMID 25609649]; SATB1 (IntAct/BioGRID) [PMID 25609649]; SATB2 (IntAct/BioGRID) [PMID 25609649]; SLC45A1 (BioGRID) [PMID 33961781]; TOP2A (IntAct/BioGRID) [PMID 25609649]; TOP2B (IntAct/BioGRID) [PMID 25609649].
FOXD3 interacts with UBP1 (IntAct/BioGRID) [PMID 25609649]; VRK3 (IntAct/BioGRID) [PMID 25609649]; XRCC1 (IntAct/BioGRID) [PMID 25609649].